Disease: Skin fragility-woolly hair-palmoplantar keratoderma syndrome
Species: Homo sapiens
Database: Orphanet rare diseases and associated genes
Description: A rare, genetic, ectodermal dysplasia syndrome characterized by persistent skin fragility which manifests with blistering and erosions due to minimal trauma, woolly hair with variable alopecia, hyperkeratotic nail dysplasia, diffuse or focal palmoplantar keratoderma with painful fissuring, and no cardiac abnormalities. Perioral hyperkeratosis may also be associated.
Identifier: ORPHA:293165
Parent terms: is a Ectodermal dysplasia syndrome; is a Autosomal recessive disease with diffuse palmoplantar keratoderma as a major feature; is a Syndrome with woolly hair

Associated genes (1):
- DSP (desmoplakin): disease-causing germline mutation(s), PMID:11841538
